Organism: Mus musculus
Source: Enrichr library miRTarBase 2017
Set type: experimentally supported targets of a microRNA
Resource: http://mirtarbase.mbc.nctu.edu.tw/

Genes (21):
- Magt1 (magnesium transporter 1)
- H2bc9 (H2B clustered histone 9)
- ZNF446
- Ubac1 (ubiquitin associated domain containing 1)
- TNFRSF10A
- Rab33b (RAB33B, member RAS oncogene family)
- Zfp830 (zinc finger protein 830)
- Mrpl40 (mitochondrial ribosomal protein L40)
- Hsd17b7 (hydroxysteroid (17-beta) dehydrogenase 7)
- Aplp2 (amyloid beta precursor-like protein 2)
- Cenpf (centromere protein F)
- Nfatc4 (nuclear factor of activated T cells, cytoplasmic, calcineurin dependent 4)
- C15ORF62
- Galntl6 (UDP-N-acetyl-alpha-D-galactosamine:polypeptide N-acetylgalactosaminyltransferase-like 6)
- Bcat1 (branched chain aminotransferase 1, cytosolic)
- Rufy2 (RUN and FYVE domain-containing 2)
- Bloc1s3 (biogenesis of lysosomal organelles complex-1, subunit 3)
- Cry2 (cryptochrome circadian regulator 2)
- Dqx1 (DEAQ RNA-dependent ATPase)
- Psmb11 (proteasome (prosome, macropain) subunit, beta type, 11)
- Cep170b (centrosomal protein 170B)

Set: mmu-miR-125a-3p
